# negative regulation of lymphocyte migration

Organism: Bos taurus
Source: Gene Ontology annotations
Aspect: biological process
Evidence codes: IEA electronic annotation

Any process that stops, prevents or reduces the frequency, rate or extent of lymphocyte migration.

Genes annotated directly (2):
- AKT1 (AKT serine/threonine kinase 1): involved in, IEA
- MIA3 (MIA SH3 domain ER export factor 3): involved in, IEA

Further genes annotated to more specific terms (6):
IL27RA, LRCH1, CCL2, CD69, APOD, RIPOR2

Identifier: GO:2000402
Parent terms: is a negative regulation of mononuclear cell migration; is a regulation of lymphocyte migration
Regulates: negatively regulates lymphocyte migration
Child terms with annotated genes: negative regulation of lymphocyte chemotaxis (1); negative regulation of T cell migration (5)
